Organism: Homo sapiens
Source: miEAA, NPInter mature

microRNAs (7):
hsa-miR-106a-3p, hsa-miR-212-5p, hsa-miR-326, hsa-miR-330-3p, hsa-miR-377-3p, hsa-miR-455-3p, hsa-miR-874-3p

microRNA set: RP11-461A8.4
